GO term: negative regulation of mast cell proliferation
Species: Gallus gallus
Database: Gene Ontology annotations
Description: Any process that stops, prevents or reduces the rate or extent of mast cell proliferation.
Identifier: GO:0070667
Synonyms: down regulation of mast cell proliferation; down-regulation of mast cell proliferation; downregulation of mast cell proliferation
Parent terms: is a negative regulation of leukocyte proliferation; is a regulation of mast cell proliferation
Regulates: negatively regulates mast cell proliferation
Aspect: biological process
Evidence codes: IEA electronic annotation

Genes annotated directly (1):
- ENPP3 (ectonucleotide pyrophosphatase/phosphodiesterase 3): involved in, IEA
